Organism: Danio rerio
Source: Gene Ontology annotations
Aspect: biological process
Evidence codes: IBA biological aspect of ancestor

Genes annotated directly (1):
- il12rb1 (interleukin 12 receptor subunit beta 1): involved in, IBA

GO term: T cell proliferation
The expansion of a T cell population by cell division. Follows T cell activation.
Identifier: GO:0042098
Synonyms: T lymphocyte proliferation; T-cell proliferation; T-lymphocyte proliferation
Parent terms: is a T cell activation; is a lymphocyte proliferation
